Human adenovirus 1 pol
Homo sapiens, Enrichr library Virus-Host PPI P-HIPSTer 2020

Set type: human proteins that interact, or are predicted to interact, with a virus or viral protein
Resource: http://phipster.org/

Genes (18):
- YWHAB (tyrosine 3-monooxygenase/tryptophan 5-monooxygenase activation protein beta)
- CSNK2A1 (casein kinase 2 alpha 1)
- YWHAG (tyrosine 3-monooxygenase/tryptophan 5-monooxygenase activation protein gamma)
- BAG3 (BAG cochaperone 3)
- GRB2 (growth factor receptor bound protein 2)
- SRC (SRC proto-oncogene, non-receptor tyrosine kinase)
- YWHAE (tyrosine 3-monooxygenase/tryptophan 5-monooxygenase activation protein epsilon)
- YWHAZ (tyrosine 3-monooxygenase/tryptophan 5-monooxygenase activation protein zeta)
- BRCA1 (BRCA1 DNA repair associated)
- PKM (pyruvate kinase M1/2)
- CTNNB1 (catenin beta 1)
- YWHAQ (tyrosine 3-monooxygenase/tryptophan 5-monooxygenase activation protein theta)
- GSK3B (glycogen synthase kinase 3 beta)
- SFN (stratifin)
- TRIB3 (tribbles pseudokinase 3)
- ATM (ATM serine/threonine kinase)
- YWHAH (tyrosine 3-monooxygenase/tryptophan 5-monooxygenase activation protein eta)
- CDK2 (cyclin dependent kinase 2)
